# Aldo-keto reductases (AKR)

Organism: Homo sapiens
Source: HGNC gene groups

References: PMID:19706366.

Members (19):
- KCNAB2 (potassium voltage-gated channel subfamily A regulatory beta subunit 2)
- AKR1B15 (aldo-keto reductase family 1 member B15)
- AKR1C5P (aldo-keto reductase family 1 member C5, pseudogene)
- AKR1C6P (aldo-keto reductase family 1 member C6, pseudogene)
- AKR1C1 (aldo-keto reductase family 1 member C1)
- KCNAB1 (potassium voltage-gated channel subfamily A regulatory beta subunit 1)
- AKR1A1 (aldo-keto reductase family 1 member A1)
- AKR1E2 (aldo-keto reductase family 1 member E2)
- AKR1C7P (aldo-keto reductase family 1 member C7, pseudogene)
- AKR1B10 (aldo-keto reductase family 1 member B10)
- KCNAB3 (potassium voltage-gated channel subfamily A regulatory beta subunit 3)
- AKR7A2 (aldo-keto reductase family 7 member A2)
- AKR1B1 (aldo-keto reductase family 1 member B)
- AKR1C2 (aldo-keto reductase family 1 member C2)
- AKR1C4 (aldo-keto reductase family 1 member C4)
- AKR1C3 (aldo-keto reductase family 1 member C3)
- AKR7A3 (aldo-keto reductase family 7 member A3)
- AKR1D1 (aldo-keto reductase family 1 member D1)
- AKR1C8 (aldo-keto reductase family 1 member C8)

Identifier: HGNC group 399
